Organism: Mus musculus
Source: miEAA, GO Annotations indirect mature

microRNAs (35):
- mmu-miR-1192
- mmu-miR-124-3p
- mmu-miR-133a-5p
- mmu-miR-139-5p
- mmu-miR-141-3p
- mmu-miR-145a-5p
- mmu-miR-146a-3p
- mmu-miR-146a-5p
- mmu-miR-146b-5p
- mmu-miR-17-5p
- mmu-miR-196a-5p
- mmu-miR-196b-5p
- mmu-miR-199a-5p
- mmu-miR-19b-3p
- mmu-miR-200a-3p
- mmu-miR-2136
- mmu-miR-23a-3p
- mmu-miR-23b-3p
- mmu-miR-301b-3p
- mmu-miR-31-5p
- mmu-miR-324-3p
- mmu-miR-335-3p
- mmu-miR-340-5p
- mmu-miR-34a-3p
- mmu-miR-34a-5p
- mmu-miR-34c-5p
- mmu-miR-375-3p
- mmu-miR-380-3p
- mmu-miR-425-5p
- mmu-miR-466d-5p
- mmu-miR-466i-5p
- mmu-miR-466k
- mmu-miR-466l-5p
- mmu-miR-495-3p
- mmu-miR-9-5p

microRNA set: cardiac left ventricle morphogenesis (GO:0003214)
